# negative regulation of membrane permeability (GO:1905709)

Organism: Homo sapiens
Source: miEAA, GO Annotations mature

microRNAs (1):
hsa-miR-146a-5p
